regulation of membrane depolarization
Gallus gallus, Gene Ontology annotations

Any process that modulates the rate, frequency or extent of membrane depolarization. Membrane depolarization is the process in which membrane potential changes in the depolarizing direction from the resting potential, usually from negative to positive.

Identifier: GO:0003254
Parent terms: is a regulation of membrane potential; is a regulation of cellular process
Regulates: regulates membrane depolarization
Child terms with annotated genes: regulation of mitochondrial depolarization (5); regulation of atrial cardiac muscle cell membrane depolarization (4); regulation of ventricular cardiac muscle cell membrane depolarization (2); regulation of membrane depolarization during action potential (3); negative regulation of membrane depolarization (3); positive regulation of membrane depolarization (2)
Aspect: biological process
Evidence codes: IBA biological aspect of ancestor; IEA electronic annotation

Genes annotated directly (5):
- HCN1 (hyperpolarization activated cyclic nucleotide gated potassium channel 1): involved in, IBA; IEA
- HCN2 (hyperpolarization activated cyclic nucleotide gated potassium and sodium channel 2): involved in, IBA
- HCN3 (hyperpolarization activated cyclic nucleotide gated potassium channel 3): involved in, IBA
- HCN4 (hyperpolarization activated cyclic nucleotide gated potassium channel 4): involved in, IBA; IEA
- TRPC4 (transient receptor potential cation channel subfamily C member 4): involved in, IEA

Further genes annotated to more specific terms (13):
- GPD1L (glycerol-3-phosphate dehydrogenase 1 like)
- LRRK2 (leucine rich repeat kinase 2)
- GJA5 (gap junction protein alpha 5)
- ALB (albumin)
- CAV3 (caveolin 3)
- MYOC (myocilin)
- A0A8V1A1B4
- SRC (SRC proto-oncogene, non-receptor tyrosine kinase)
- MLLT11 (myeloid/lymphoid or mixed-lineage leukemia; translocated to, 11)
- LOC395944 (voltage-gated sodium channel SNS)
- PTPN3 (protein tyrosine phosphatase, non-receptor type 3)
- SLMAP (sarcolemma associated protein)
- FHL1 (four and a half LIM domains 1)
